Compound: WAY-645106
Species: Homo sapiens
Database: Probes & Drugs

Targets (5):
- KMT2A (lysine methyltransferase 2A): biochemical pActivity 4.85
- MAPK1 (mitogen-activated protein kinase 1): biochemical pActivity 4.8
- MAPT (microtubule associated protein tau): biochemical pActivity 5.2
- MEN1 (menin 1): biochemical pActivity 4.85
- SMN1 (survival of motor neuron 1, telomeric): biochemical pActivity 4.5
